Relations of Homo sapiens HOXA4 in MSigDB transcription factor motif sets, through Pathway Commons

HOXA4 controls expression of A1CF; ACTR3; ADAMTS17; ADCYAP1; ALK; ALPK2; AMD1; ANKRD1; AP1S2; APEX2; APOE; ARFGAP2; ARHGEF2; ARHGEF7; ARID1A; ARL4C; ASB4; ATP2A3; ATP2B4; BAMBI; BBOX1; BDNF; BLTP3A; BMP4; BMP5.
HOXA4 controls expression of BMPR1B; BOC; C1orf116; C8A; CACNA1S; CACNB3; CADM1; CAMK2D; CAP1; CARF; CCND1; CDC14A; CDX2; CGN; CHMP1B; CHST8; CHST9; CLDN14; CMTM4; CNN3; COL10A1; COL17A1; COMMD10; CORO6; CPEB4.
HOXA4 controls expression of CREB5; CRH; CS; CSNK1A1L; CTNNB1; CWC15; CXCR5; CYBB; CYLD; DCDC1; DDX5; DENND2B; DES; DICER1; DLX1; DMD; DNAJA2; DNAJB4; DPP10; DSG4; DUSP6; EDN2; EFNB3; EIF4G2; EIF5A.
HOXA4 controls expression of ELK3; ELMO2; EMCN; EOMES; EPHB2; ERG; ETV6; FAM13B; FAM91A1; FAP; FBXO40; FEZF2; FGF19; FGF3; FHOD1; FLI1; FMO5; FOXN3; FOXP2; FRA10AC1; GABARAPL2; GAL3ST3; GCK; GLMN; GPC3.
HOXA4 controls expression of GPR150; GPR157; GPX1; GREM1; GRIA1; GRK2; H2AX; HDAC4; HHATL; HIVEP3; HMGA2; HNF1A; HOXA9; HOXB7; HOXB8; HOXC4; HOXC5; HOXC6; HOXD4; IL1RAPL1; ITGBL1; ITIH6; JADE1; JPT2; KCNJ8.
HOXA4 controls expression of KDM4D; KLF5; KRT25; KRT28; KRT34; KRT73; KTN1; LINC00472; LINC03122; LMO1; LMO3; LRRC39; LRRTM1; LRRTM3; LTBP1; LUC7L3; M6PR; MAMDC2; MAP2; MAP3K2; MAP7D2; MBNL2; MED24; MEF2C; MIR9-1HG.
HOXA4 controls expression of MITF; MMP12; MMP14; MON1A; MYBPC2; MYF5; MYH2; MYH4; MYH8; MYO18B; NDFIP1; NEK7; NEO1; NKX2-1; NPAS2; NR2F1; NRP1; NSD1; NSD3; NTRK2; NUP54; NXF1; OTX2; PABIR1; PAK3.
HOXA4 controls expression of PALS1; PART1; PBXIP1; PCDH9; PDZRN4; PER1; PGAP1; PHC2; PHOX2B; PIK3R1; PIM1; PITX2; PLEKHA6; PNOC; POGZ; POU2F1; PPARGC1A; PPM1E; PRKAB1; PRRX1; PTPN22; RBFOX1; RBM4; RBMS3; RCAN2.
HOXA4 controls expression of RELCH; RFX4; RFX5; RHBDL3; RIPK4; RNF43; ROBO3; RP1L1; RPA3; RPAP2; RPP25; RSRC1; RTL9; RWDD3; SAV1; SDE2; SESN2; SFN; SHANK1; SHOX2; SLC26A7; SLC37A4; SLC9A5; SLITRK1; SMOC1.
HOXA4 controls expression of SNX15; SOX5; SP7; SPAG9; SSH2; STAC2; STAG2; STC1; STOML2; SYNCRIP; SYNE2; TBC1D21; TECTA; TFAP2B; TFAP2D; THRA; TMEM31; TNFSF18; TNNC1; TOB1; TSHZ3; TTLL6; TUBB4A; TUT1; UBASH3B.
HOXA4 controls expression of WT1-AS; YPEL4; ZBTB18; ZFAND6; ZFP36L1; ZFP36L2; ZHX1; ZIC1; ZIC4; ZNF654.
HOXA4 has its expression controlled by ATF1; ATP12A; CEBPG; CUX1; EN1; ETS2; FOXA2; FOXC1; FOXJ1; FOXO4; GATA6; HLF; HNF1A; LEF1; MAZ; MEF2A; MYC; NFIL3; PAX4; POU1F1; POU2F1; POU3F2; RFX1; SP1; STAT5A.
HOXA4 has its expression controlled by STAT6; TLX2; VSX1; ZHX2.